microRNA set: positive regulation of protein kinase activity (GO:0045860)
Species: Homo sapiens
Database: miEAA, GO Annotations indirect mature

microRNAs (976):
hsa-miR-7704, hsa-miR-218-2-3p, hsa-miR-103a-2-5p, hsa-miR-3928-5p, hsa-miR-6737-5p, hsa-miR-331-3p, hsa-miR-200b-3p, hsa-miR-1288-3p, hsa-miR-146a-5p, hsa-miR-22-3p, hsa-miR-3927-3p, hsa-miR-17-5p, hsa-miR-6073, hsa-miR-106a-3p, hsa-miR-3913-5p, hsa-miR-181b-5p, hsa-miR-4749-3p, hsa-miR-2355-5p, hsa-miR-4474-5p, hsa-miR-3910, hsa-miR-4736, hsa-miR-4265, hsa-miR-29b-3p, hsa-miR-4732-5p, hsa-miR-4257,
hsa-miR-222-3p, hsa-miR-6754-5p, hsa-miR-374a-3p, hsa-miR-6727-3p, hsa-miR-149-3p, hsa-miR-3941, hsa-miR-634, hsa-miR-5011-5p, hsa-miR-6732-5p, hsa-miR-2277-3p, hsa-miR-519e-3p, hsa-miR-4674, hsa-miR-943, hsa-miR-574-5p, hsa-miR-942-5p, hsa-miR-4742-5p, hsa-miR-1910-5p, hsa-miR-618, hsa-miR-4268, hsa-miR-6801-5p, hsa-miR-4290, hsa-miR-6763-5p, hsa-miR-148a-3p, hsa-miR-1292-5p, hsa-miR-3609,
hsa-miR-6786-3p, hsa-miR-155-5p, hsa-miR-454-3p, hsa-miR-1825, hsa-miR-5692b, hsa-miR-5191, hsa-miR-4664-5p, hsa-miR-4513, hsa-miR-149-5p, hsa-miR-1909-3p, hsa-miR-5688, hsa-miR-4286, hsa-miR-520c-3p, hsa-miR-6890-3p, hsa-miR-548a-3p, hsa-miR-485-5p, hsa-miR-208b-3p, hsa-miR-939-5p, hsa-miR-429, hsa-miR-3180, hsa-miR-4719, hsa-miR-559, hsa-miR-4678, hsa-miR-1304-3p, hsa-miR-6790-3p,
hsa-miR-1304-5p, hsa-miR-548aq-5p, hsa-miR-4505, hsa-miR-659-3p, hsa-miR-4671-3p, hsa-miR-4632-5p, hsa-miR-576-5p, hsa-miR-4633-3p, hsa-miR-509-3-5p, hsa-miR-34c-3p, hsa-miR-3184-5p, hsa-miR-29c-3p, hsa-miR-638, hsa-miR-138-5p, hsa-miR-548f-5p, hsa-miR-8073, hsa-miR-4516, hsa-miR-4464, hsa-miR-6831-5p, hsa-miR-455-5p, hsa-miR-128-3p, hsa-miR-7152-3p, hsa-miR-450a-1-3p, hsa-miR-6888-3p, hsa-miR-1273h-5p,
hsa-miR-761, hsa-miR-670-3p, hsa-miR-4690-3p, hsa-miR-6074, hsa-miR-5681a, hsa-miR-4526, hsa-miR-125a-5p, hsa-miR-16-5p, hsa-miR-7153-3p, hsa-miR-4682, hsa-miR-548e-3p, hsa-miR-7157-5p, hsa-miR-548g-3p, hsa-miR-520h, hsa-miR-7151-3p, hsa-miR-205-5p, hsa-miR-4473, hsa-miR-5008-5p, hsa-miR-3614-5p, hsa-miR-2115-5p, hsa-miR-1184, hsa-miR-320c, hsa-miR-1237-5p, hsa-miR-548au-5p, hsa-miR-337-3p,
hsa-miR-1908-5p, hsa-miR-608, hsa-miR-302b-5p, hsa-miR-204-5p, hsa-miR-184, hsa-miR-1183, hsa-miR-1267, hsa-miR-6815-5p, hsa-miR-3619-5p, hsa-miR-6819-3p, hsa-miR-885-3p, hsa-miR-3659, hsa-miR-1-3p, hsa-miR-132-3p, hsa-miR-4747-5p, hsa-miR-6749-3p, hsa-miR-6894-5p, hsa-miR-1324, hsa-miR-326, hsa-miR-373-5p, hsa-miR-544a, hsa-miR-5196-5p, hsa-miR-4796-5p, hsa-miR-8077, hsa-miR-2682-5p,
hsa-miR-1204, hsa-miR-636, hsa-miR-6748-3p, hsa-miR-6873-5p, hsa-miR-548ap-5p, hsa-miR-5194, hsa-miR-425-5p, hsa-miR-4729, hsa-miR-646, hsa-miR-374b-3p, hsa-miR-5002-5p, hsa-miR-654-5p, hsa-miR-122b-5p, hsa-miR-3912-5p, hsa-miR-424-5p, hsa-miR-92a-3p, hsa-miR-4310, hsa-miR-517a-3p, hsa-miR-377-5p, hsa-miR-7-2-3p, hsa-miR-196b-5p, hsa-miR-3158-3p, hsa-miR-216a-5p, hsa-miR-188-5p, hsa-miR-10b-5p,
hsa-miR-6734-5p, hsa-miR-5197-5p, hsa-miR-6764-5p, hsa-miR-4649-3p, hsa-miR-4282, hsa-miR-6715a-3p, hsa-miR-7976, hsa-miR-4306, hsa-miR-128-2-5p, hsa-miR-520g-3p, hsa-miR-548ae-5p, hsa-miR-203a-5p, hsa-miR-668-5p, hsa-miR-548ar-5p, hsa-miR-30b-3p, hsa-miR-5695, hsa-miR-3064-3p, hsa-miR-340-3p, hsa-miR-6719-3p, hsa-miR-140-5p, hsa-miR-4769-5p, hsa-miR-93-3p, hsa-miR-498-5p, hsa-miR-6838-5p, hsa-miR-3187-3p,
hsa-miR-34a-3p, hsa-miR-6759-5p, hsa-miR-3191-5p, hsa-miR-708-5p, hsa-miR-6849-3p, hsa-miR-4760-5p, hsa-miR-877-5p, hsa-miR-4329, hsa-miR-4714-3p, hsa-miR-6836-3p, hsa-miR-6753-3p, hsa-miR-769-3p, hsa-miR-3689b-3p, hsa-miR-199b-3p, hsa-miR-4659b-3p, hsa-miR-4524a-5p, hsa-miR-320e, hsa-miR-141-3p, hsa-miR-6887-3p, hsa-miR-134-5p, hsa-miR-512-5p, hsa-miR-6841-5p, hsa-miR-7853-5p, hsa-miR-410-3p, hsa-miR-607,
hsa-miR-186-3p, hsa-miR-449b-3p, hsa-miR-506-3p, hsa-miR-3139, hsa-miR-376a-3p, hsa-miR-6722-3p, hsa-miR-1227-3p, hsa-miR-6873-3p, hsa-miR-509-5p, hsa-miR-200c-3p, hsa-miR-1268a, hsa-miR-584-5p, hsa-miR-4698, hsa-miR-4667-3p, hsa-miR-6859-5p, hsa-miR-3150a-3p, hsa-miR-4447, hsa-miR-4726-3p, hsa-miR-6840-3p, hsa-miR-6086, hsa-miR-5000-3p, hsa-miR-1284, hsa-miR-877-3p, hsa-miR-6818-5p, hsa-miR-6742-5p,
hsa-miR-484, hsa-miR-512-3p, hsa-miR-605-5p, hsa-miR-4735-3p, hsa-miR-8066, hsa-miR-4797-3p, hsa-miR-3188, hsa-miR-4713-3p, hsa-miR-4439, hsa-miR-7152-5p, hsa-miR-6762-3p, hsa-miR-3125, hsa-miR-1246, hsa-miR-4753-3p, hsa-miR-603, hsa-miR-6846-5p, hsa-miR-6757-3p, hsa-miR-4517, hsa-miR-548o-3p, hsa-miR-5696, hsa-miR-412-3p, hsa-miR-1972, hsa-miR-6845-5p, hsa-miR-520b-3p, hsa-miR-1197,
hsa-miR-95-3p, hsa-miR-4533, hsa-miR-548s, hsa-miR-6762-5p, hsa-miR-4701-5p, hsa-miR-3666, hsa-miR-3196, hsa-miR-31-5p, hsa-miR-4264, hsa-miR-6804-3p, hsa-miR-3927-5p, hsa-miR-4773, hsa-miR-4483, hsa-miR-6812-5p, hsa-miR-6827-3p, hsa-miR-4658, hsa-miR-4652-3p, hsa-miR-4284, hsa-miR-6785-5p, hsa-miR-515-5p, hsa-miR-766-5p, hsa-miR-6837-3p, hsa-miR-633, hsa-miR-6858-5p, hsa-miR-302c-5p,
hsa-miR-503-5p, hsa-miR-4258, hsa-miR-6806-3p, hsa-miR-29a-5p, hsa-miR-517c-3p, hsa-miR-3714, hsa-miR-4519, hsa-miR-5582-3p, hsa-miR-96-5p, hsa-miR-6795-5p, hsa-miR-6857-3p, hsa-miR-6893-3p, hsa-miR-6781-5p, hsa-miR-4784, hsa-miR-3668, hsa-miR-3660, hsa-miR-6778-5p, hsa-miR-6765-3p, hsa-miR-323a-3p, hsa-miR-585-3p, hsa-miR-4796-3p, hsa-miR-3914, hsa-miR-4687-5p, hsa-miR-578, hsa-miR-542-3p,
hsa-miR-6866-3p, hsa-miR-5692c, hsa-miR-6083, hsa-miR-3689c, hsa-miR-1343-5p, hsa-miR-520f-3p, hsa-miR-1260b, hsa-miR-4456, hsa-miR-3924, hsa-miR-302e, hsa-miR-5572, hsa-miR-6124, hsa-miR-7-5p, hsa-miR-10a-3p, hsa-miR-361-5p, hsa-miR-4289, hsa-miR-192-5p, hsa-miR-106a-5p, hsa-miR-582-5p, hsa-miR-6779-5p, hsa-miR-181a-5p, hsa-miR-548d-5p, hsa-miR-619-3p, hsa-miR-938, hsa-miR-4311,
hsa-miR-6784-5p, hsa-miR-4458, hsa-miR-520e-3p, hsa-miR-544b, hsa-miR-5589-3p, hsa-miR-183-5p, hsa-miR-202-3p, hsa-miR-7106-5p, hsa-miR-135a-5p, hsa-miR-548k, hsa-miR-4718, hsa-miR-3135b, hsa-miR-103a-3p, hsa-miR-203b-3p, hsa-miR-208a-3p, hsa-miR-3928-3p, hsa-miR-4322, hsa-miR-362-3p, hsa-miR-941, hsa-miR-1305, hsa-miR-6803-3p, hsa-miR-3136-5p, hsa-miR-548av-5p, hsa-miR-1207-5p, hsa-miR-193a-3p,
hsa-let-7b-5p, hsa-miR-3165, hsa-miR-222-5p, hsa-miR-133a-3p, hsa-miR-3152-5p, hsa-miR-9500, hsa-miR-4697-5p, hsa-miR-4527, hsa-miR-135a-3p, hsa-miR-449a, hsa-miR-6882-3p, hsa-miR-526b-3p, hsa-miR-4704-3p, hsa-miR-1227-5p, hsa-miR-34b-5p, hsa-miR-5681b, hsa-miR-873-5p, hsa-miR-548as-5p, hsa-miR-142-3p, hsa-miR-200a-3p, hsa-miR-541-3p, hsa-miR-6761-5p, hsa-miR-515-3p, hsa-miR-589-3p, hsa-miR-124-3p,
hsa-miR-588, hsa-miR-647, hsa-miR-6510-5p, hsa-miR-567, hsa-miR-4691-5p, hsa-miR-3129-5p, hsa-miR-5088-5p, hsa-miR-30b-5p, hsa-miR-650, hsa-miR-7154-3p, hsa-miR-339-5p, hsa-miR-7110-3p, hsa-let-7c-5p, hsa-miR-6721-5p, hsa-miR-18a-3p, hsa-miR-6790-5p, hsa-let-7d-5p, hsa-miR-3074-3p, hsa-miR-6089, hsa-miR-8085, hsa-miR-4724-5p, hsa-miR-19a-3p, hsa-miR-1238-3p, hsa-miR-4717-3p, hsa-miR-548c-3p,
hsa-miR-127-5p, hsa-miR-4437, hsa-miR-20a-5p, hsa-miR-4418, hsa-miR-4708-5p, hsa-miR-548h-5p, hsa-miR-1914-3p, hsa-miR-3667-3p, hsa-miR-4504, hsa-miR-4275, hsa-miR-3975, hsa-miR-4715-3p, hsa-miR-3665, hsa-miR-4443, hsa-miR-3152-3p, hsa-miR-1911-3p, hsa-miR-3672, hsa-miR-570-3p, hsa-miR-3977, hsa-miR-4528, hsa-miR-486-3p, hsa-miR-4668-5p, hsa-miR-3691-3p, hsa-miR-4455, hsa-miR-8063,
hsa-miR-6501-5p, hsa-miR-4735-5p, hsa-miR-302d-3p, hsa-miR-30a-3p, hsa-miR-4446-3p, hsa-miR-3160-3p, hsa-miR-98-5p, hsa-miR-193b-3p, hsa-miR-5584-5p, hsa-miR-7160-5p, hsa-miR-3169, hsa-miR-656-3p, hsa-miR-4428, hsa-miR-450b-3p, hsa-miR-6844, hsa-miR-100-5p, hsa-miR-4731-5p, hsa-miR-5192, hsa-miR-4531, hsa-miR-519b-3p, hsa-miR-5690, hsa-miR-6828-3p, hsa-miR-3192-5p, hsa-miR-6780a-5p, hsa-miR-873-3p,
hsa-miR-645, hsa-miR-1910-3p, hsa-miR-6516-5p, hsa-miR-520d-3p, hsa-miR-4693-3p, hsa-miR-3617-5p, hsa-miR-8485, hsa-miR-6508-3p, hsa-miR-363-5p, hsa-miR-16-1-3p, hsa-miR-136-5p, hsa-miR-423-5p, hsa-miR-2116-3p, hsa-miR-6819-5p, hsa-miR-5189-3p, hsa-miR-1293, hsa-miR-4720-5p, hsa-miR-2467-3p, hsa-miR-6760-5p, hsa-miR-335-3p, hsa-miR-196a-3p, hsa-miR-6805-5p, hsa-miR-30a-5p, hsa-miR-4999-5p, hsa-miR-4486,
hsa-miR-744-3p, hsa-miR-6765-5p, hsa-miR-3689a-3p, hsa-miR-3616-3p, hsa-miR-301a-3p, hsa-miR-18b-5p, hsa-miR-3622b-3p, hsa-miR-365a-3p, hsa-miR-7109-5p, hsa-miR-548t-5p, hsa-miR-5571-5p, hsa-miR-505-3p, hsa-miR-6731-5p, hsa-miR-7155-5p, hsa-miR-152-3p, hsa-miR-4768-3p, hsa-miR-3612, hsa-miR-6864-3p, hsa-miR-2053, hsa-miR-106b-3p, hsa-miR-328-5p, hsa-miR-651-3p, hsa-miR-572, hsa-miR-196a-5p, hsa-miR-195-5p,
hsa-miR-4743-5p, hsa-miR-6799-5p, hsa-miR-4488, hsa-miR-499a-5p, hsa-miR-4722-3p, hsa-miR-6747-5p, hsa-let-7f-5p, hsa-miR-629-3p, hsa-miR-615-3p, hsa-miR-3120-5p, hsa-miR-4481, hsa-miR-548az-5p, hsa-miR-9-5p, hsa-miR-4803, hsa-miR-6816-5p, hsa-miR-26b-5p, hsa-miR-5694, hsa-miR-5586-3p, hsa-miR-548aw, hsa-miR-6787-5p, hsa-miR-5186, hsa-miR-2467-5p, hsa-miR-4763-3p, hsa-miR-624-5p, hsa-miR-106b-5p,
hsa-miR-887-5p, hsa-miR-4695-5p, hsa-miR-6851-5p, hsa-miR-4776-3p, hsa-miR-642a-3p, hsa-miR-199a-3p, hsa-miR-6847-5p, hsa-miR-3148, hsa-miR-6715b-3p, hsa-miR-93-5p, hsa-miR-6832-5p, hsa-miR-208b-5p, hsa-miR-6503-5p, hsa-miR-6735-5p, hsa-miR-548w, hsa-miR-6715b-5p, hsa-miR-4270, hsa-miR-558, hsa-miR-581, hsa-miR-590-3p, hsa-miR-208a-5p, hsa-miR-28-5p, hsa-miR-4436a, hsa-miR-6848-5p, hsa-miR-4650-3p,
hsa-miR-4480, hsa-miR-770-5p, hsa-miR-6826-3p, hsa-miR-6877-5p, hsa-miR-532-3p, hsa-miR-6745, hsa-miR-4421, hsa-miR-548ab, hsa-miR-1224-3p, hsa-miR-5088-3p, hsa-miR-1229-3p, hsa-miR-4433a-3p, hsa-miR-4478, hsa-miR-5699-5p, hsa-miR-185-5p, hsa-miR-4680-5p, hsa-miR-29b-1-5p, hsa-miR-4644, hsa-miR-3122, hsa-miR-6885-5p, hsa-miR-323a-5p, hsa-miR-2909, hsa-miR-32-3p, hsa-miR-4441, hsa-miR-551b-5p,
hsa-miR-1296-3p, hsa-miR-6792-3p, hsa-miR-5002-3p, hsa-miR-548b-5p, hsa-miR-6753-5p, hsa-miR-6807-5p, hsa-miR-342-5p, hsa-miR-4653-3p, hsa-miR-6895-3p, hsa-miR-30c-5p, hsa-miR-769-5p, hsa-miR-6787-3p, hsa-miR-3151-5p, hsa-miR-6769a-5p, hsa-miR-34c-5p, hsa-miR-3689d, hsa-miR-105-5p, hsa-miR-1468-3p, hsa-miR-4695-3p, hsa-miR-623, hsa-miR-216b-5p, hsa-miR-548az-3p, hsa-miR-190a-3p, hsa-miR-21-5p, hsa-miR-4715-5p,
hsa-miR-454-5p, hsa-miR-4732-3p, hsa-miR-4436b-3p, hsa-miR-130a-3p, hsa-miR-3613-3p, hsa-miR-15b-5p, hsa-let-7a-5p, hsa-miR-4309, hsa-miR-642b-3p, hsa-miR-6758-5p, hsa-miR-5190, hsa-miR-212-3p, hsa-miR-5685, hsa-miR-423-3p, hsa-miR-221-5p, hsa-miR-4267, hsa-miR-6879-5p, hsa-miR-892c-5p, hsa-miR-6750-5p, hsa-miR-2115-3p, hsa-miR-548o-5p, hsa-miR-3620-3p, hsa-miR-545-5p, hsa-miR-604, hsa-miR-519a-3p,
hsa-miR-6754-3p, hsa-miR-4775, hsa-miR-4434, hsa-miR-10a-5p, hsa-miR-1285-5p, hsa-miR-548am-5p, hsa-miR-6827-5p, hsa-miR-6769a-3p, hsa-miR-582-3p, hsa-miR-3674, hsa-miR-6738-5p, hsa-let-7e-5p, hsa-miR-3679-3p, hsa-miR-4645-5p, hsa-miR-299-5p, hsa-miR-548m, hsa-miR-4423-5p, hsa-miR-450b-5p, hsa-miR-3180-3p, hsa-miR-3929, hsa-miR-1276, hsa-miR-6500-3p, hsa-miR-324-3p, hsa-miR-301b-3p, hsa-miR-1537-5p,
hsa-miR-4709-3p, hsa-miR-654-3p, hsa-miR-379-5p, hsa-miR-30c-2-3p, hsa-miR-449c-5p, hsa-miR-6884-3p, hsa-miR-199a-5p, hsa-miR-665, hsa-miR-4537, hsa-miR-107, hsa-miR-3170, hsa-miR-4786-3p, hsa-miR-3923, hsa-miR-6796-5p, hsa-miR-548ak, hsa-miR-4772-3p, hsa-miR-519d-3p, hsa-miR-8059, hsa-miR-101-3p, hsa-miR-6504-3p, hsa-miR-6771-3p, hsa-miR-4743-3p, hsa-miR-616-5p, hsa-miR-4797-5p, hsa-miR-6824-3p,
hsa-miR-34b-3p, hsa-miR-3150b-3p, hsa-miR-3663-3p, hsa-miR-34a-5p, hsa-miR-6081, hsa-miR-548j-5p, hsa-miR-4663, hsa-miR-4799-5p, hsa-miR-5193, hsa-miR-8078, hsa-miR-936, hsa-miR-7158-3p, hsa-miR-6893-5p, hsa-miR-4761-5p, hsa-miR-6855-3p, hsa-miR-130b-5p, hsa-miR-6747-3p, hsa-let-7i-5p, hsa-miR-490-3p, hsa-miR-6730-3p, hsa-miR-4781-3p, hsa-miR-2278, hsa-miR-548ay-5p, hsa-miR-6756-3p, hsa-miR-630,
hsa-miR-548aj-5p, hsa-miR-548c-5p, hsa-miR-30c-1-3p, hsa-miR-302a-3p, hsa-miR-6752-5p, hsa-miR-29a-3p, hsa-miR-7162-3p, hsa-miR-198, hsa-miR-548y, hsa-miR-6875-3p, hsa-miR-302c-3p, hsa-miR-6884-5p, hsa-miR-215-5p, hsa-miR-1268b, hsa-miR-129-2-3p, hsa-miR-4487, hsa-miR-7977, hsa-miR-4637, hsa-miR-4659a-3p, hsa-miR-505-5p, hsa-miR-4748, hsa-miR-520f-5p, hsa-miR-4500, hsa-miR-4713-5p, hsa-miR-329-3p,
hsa-miR-145-5p, hsa-miR-6821-3p, hsa-miR-940, hsa-miR-4648, hsa-miR-5703, hsa-miR-320a-3p, hsa-miR-4524b-5p, hsa-miR-4642, hsa-miR-6856-5p, hsa-miR-3934-5p, hsa-miR-519e-5p, hsa-miR-506-5p, hsa-miR-4712-5p, hsa-miR-874-5p, hsa-miR-1248, hsa-miR-532-5p, hsa-miR-342-3p, hsa-miR-215-3p, hsa-miR-767-3p, hsa-miR-6500-5p, hsa-miR-18a-5p, hsa-miR-549a-3p, hsa-miR-19b-3p, hsa-miR-548f-3p, hsa-miR-298,
hsa-let-7g-5p, hsa-miR-520a-3p, hsa-miR-4700-3p, hsa-miR-4778-3p, hsa-miR-4692, hsa-miR-4786-5p, hsa-miR-6788-5p, hsa-miR-3133, hsa-miR-5000-5p, hsa-miR-4281, hsa-miR-128-1-5p, hsa-miR-6877-3p, hsa-miR-7156-3p, hsa-miR-637, hsa-miR-1247-3p, hsa-miR-6764-3p, hsa-miR-4633-5p, hsa-miR-6880-5p, hsa-miR-6746-5p, hsa-miR-6736-3p, hsa-miR-4708-3p, hsa-miR-6515-5p, hsa-miR-655-5p, hsa-miR-1233-5p, hsa-miR-6865-5p,
hsa-miR-6887-5p, hsa-miR-365b-3p, hsa-miR-7843-5p, hsa-miR-23b-3p, hsa-miR-3118, hsa-miR-147a, hsa-miR-6885-3p, hsa-miR-6867-3p, hsa-miR-372-3p, hsa-miR-4635, hsa-miR-367-5p, hsa-miR-6759-3p, hsa-miR-6817-3p, hsa-miR-302a-5p, hsa-miR-3942-3p, hsa-miR-197-3p, hsa-miR-4472, hsa-miR-759, hsa-miR-150-5p, hsa-miR-129-1-3p, hsa-miR-3119, hsa-miR-302b-3p, hsa-miR-221-3p, hsa-miR-218-5p, hsa-miR-3937,
hsa-miR-130b-3p, hsa-miR-548bb-5p, hsa-miR-6868-5p, hsa-miR-370-3p, hsa-miR-4252, hsa-miR-519c-3p, hsa-miR-615-5p, hsa-miR-5571-3p, hsa-miR-5699-3p, hsa-miR-373-3p, hsa-miR-20a-3p, hsa-miR-1272, hsa-miR-583, hsa-miR-125b-5p, hsa-miR-4681, hsa-miR-1277-5p, hsa-miR-6802-5p, hsa-miR-4512, hsa-miR-182-5p, hsa-miR-4470, hsa-miR-524-5p, hsa-miR-765, hsa-miR-6722-5p, hsa-miR-3121-5p, hsa-miR-6854-5p,
hsa-miR-4689, hsa-miR-6798-5p, hsa-miR-6720-3p, hsa-miR-4745-5p, hsa-miR-4496, hsa-miR-4433b-3p, hsa-miR-6779-3p, hsa-miR-6883-5p, hsa-miR-8061, hsa-miR-6822-5p, hsa-miR-5787, hsa-miR-4684-5p, hsa-miR-1303, hsa-miR-6771-5p, hsa-miR-8054, hsa-miR-671-5p, hsa-miR-383-5p, hsa-miR-7107-3p, hsa-miR-452-3p, hsa-miR-6501-3p, hsa-miR-766-3p, hsa-miR-335-5p, hsa-miR-3622a-3p, hsa-miR-24-3p, hsa-miR-3202,
hsa-miR-371b-5p, hsa-miR-4254, hsa-miR-4654, hsa-miR-146b-5p, hsa-miR-1236-5p, hsa-miR-1915-3p, hsa-miR-548ad-5p, hsa-miR-4279, hsa-miR-548x-5p, hsa-miR-497-5p, hsa-miR-7843-3p, hsa-miR-5580-5p, hsa-miR-6874-5p, hsa-miR-3120-3p, hsa-miR-639, hsa-miR-758-5p, hsa-miR-214-3p, hsa-miR-4651, hsa-miR-6740-5p, hsa-miR-548a-5p, hsa-miR-7-1-3p, hsa-miR-571, hsa-miR-1827, hsa-miR-6842-5p, hsa-miR-657,
hsa-miR-6499-3p, hsa-miR-6825-5p, hsa-miR-8065, hsa-miR-203a-3p, hsa-miR-4291, hsa-miR-520d-5p, hsa-miR-622, hsa-miR-545-3p, hsa-miR-7847-3p, hsa-miR-219a-1-3p, hsa-miR-548i, hsa-miR-3198, hsa-miR-1976, hsa-miR-376a-5p, hsa-miR-663a, hsa-miR-302f, hsa-miR-616-3p, hsa-miR-6783-5p, hsa-miR-1296-5p, hsa-miR-548ar-3p, hsa-miR-7974, hsa-miR-6883-3p, hsa-miR-3143, hsa-miR-4721, hsa-miR-4471,
hsa-miR-363-3p, hsa-miR-4643, hsa-miR-92a-2-5p, hsa-miR-449b-5p, hsa-miR-6768-5p, hsa-miR-145-3p, hsa-miR-641, hsa-miR-4295, hsa-miR-3175, hsa-miR-4435, hsa-miR-548g-5p, hsa-miR-493-5p, hsa-miR-543, hsa-miR-6749-5p, hsa-miR-495-3p, hsa-miR-136-3p, hsa-miR-15a-5p, hsa-miR-7851-3p, hsa-miR-29b-2-5p, hsa-miR-6886-3p, hsa-miR-4269, hsa-miR-6752-3p, hsa-miR-2861, hsa-miR-4514, hsa-miR-7110-5p,
hsa-miR-345-5p, hsa-miR-302d-5p, hsa-miR-6513-5p, hsa-miR-548l, hsa-miR-3973, hsa-miR-6808-5p, hsa-miR-20b-5p, hsa-miR-4673, hsa-miR-4722-5p, hsa-miR-569, hsa-miR-4728-5p, hsa-miR-4774-3p, hsa-miR-455-3p, hsa-miR-211-5p, hsa-miR-526b-5p, hsa-miR-552-3p, hsa-miR-4260, hsa-miR-450a-2-3p, hsa-miR-4296, hsa-miR-1323, hsa-miR-6511a-5p, hsa-miR-148b-3p, hsa-miR-548ah-5p, hsa-miR-3916, hsa-miR-6855-5p,
hsa-miR-6769b-5p
